positive regulation of Rho protein signal transduction (GO:0035025)
Rattus norvegicus, miEAA, GO Annotations indirect mature

microRNAs (1):
rno-miR-29b-3p
